Organism: Rattus norvegicus
Source: Rat Genome Database disease ontology annotations
Evidence codes: ISO sequence orthology

Genes annotated directly (1):
- Pum1 (pumilio RNA-binding family member 1): ISO from OMIM; ISO from ClinVar PMID:25741868

Disease: cerebellar ataxia type 47
An autosomal dominant cerebellar ataxia characterized by adult onset of slowly progressive cerebellar ataxia or in some cases earlier onset of ataxia accompanied by delayed motor development and short stature that has material basis in heterozygous mutation in the PUM1 gene on chromosome 1p35.2.
Identifier: DOID:0111743
Synonyms: PUM1-associated developmental disability-ataxia-seizure syndrome; SCA47; spinocerebellar ataxia 47; spinocerebellar ataxia type 47
Parent terms: is a autosomal dominant intellectual developmental disorder; is a autosomal dominant cerebellar ataxia
